# HEC108

Organism: Homo sapiens
Source: Harmonizome dataset CCLE Cell Line Gene CNV Profiles
Set type: cell line
Association: gene-cell line associations by copy number variation of gene across cell lines
Measurement: copy number variation by microarray

cell line derived from endometrium (Cancer Cell Line Encyclopedia)

High copy number (39):
- ADAMTS6 (ADAM metallopeptidase with thrombospondin type 1 motif 6)
- MYH11 (myosin heavy chain 11)
- AQP7P1 (aquaporin 7 pseudogene 1)
- FAM27C (family with sequence similarity 27 member C)
- PTGER4P2-CDK2AP2P2 (PTGER4P2-CDK2AP2P2 readthrough, transcribed pseudogene)
- FAM27B (family with sequence similarity 27 member B)
- LOC283194
- LOC100132352
- TPTE2P3 (TPTE2 pseudogene 3)
- ANKRD20A1 (ankyrin repeat domain 20 family member A1)
- MBD5 (methyl-CpG binding domain protein 5)
- MIR3182 (microRNA 3182)
- FAM74A3 (family with sequence similarity 74 member A3)
- SPATA31A3 (SPATA31 subfamily A member 3)
- CRISPLD2 (cysteine rich secretory protein LCCL domain containing 2)
- HSBP1 (heat shock factor binding protein 1)
- KLHL36 (kelch like family member 36)
- COTL1 (coactosin like F-actin binding protein 1)
- DNAAF1 (dynein axonemal assembly factor 1)
- HSDL1 (hydroxysteroid dehydrogenase like 1)
- ST7 (suppression of tumorigenicity 7)
- OSGIN1 (oxidative stress induced growth inhibitor 1)
- KCNG4 (potassium voltage-gated channel modifier subfamily G member 4)
- TAF1C (TATA-box binding protein associated factor, RNA polymerase I subunit C)
- ADAD2 (adenosine deaminase domain containing 2)
- MLYCD (malonyl-CoA decarboxylase)
- USP10 (ubiquitin specific peptidase 10)
- MEAK7 (MTOR associated protein MEAK7)
- WFDC1 (WAP four-disulfide core domain 1)
- MBTPS1 (membrane bound transcription factor peptidase, site 1)
- NECAB2 (N-terminal EF-hand calcium binding protein 2)
- OR11H12 (olfactory receptor family 11 subfamily H member 12)
- SLC38A8 (solute carrier family 38 member 8)
- ATP2C2 (ATPase secretory pathway Ca2+ transporting 2)
- SLC6A10P (solute carrier family 6 member 10, pseudogene)
- CDH13 (cadherin 13)
- ZFAND3 (zinc finger AN1-type containing 3)
- LOC642426
- MYO18B (myosin XVIIIB)

Low copy number (143):
- AKR7A3 (aldo-keto reductase family 7 member A3)
- GUCY2C (guanylate cyclase 2C)
- MUC4 (mucin 4, cell surface associated)
- LINC00466 (long independently transcribed non-coding RNA 466)
- AKR7L (aldo-keto reductase family 7 like (gene/pseudogene))
- RORC (RAR related orphan receptor C)
- SLITRK2 (SLIT and NTRK like family member 2)
- ACSL1 (acyl-CoA synthetase long chain family member 1)
- TNNI3K (TNNI3 interacting kinase)
- PDE3A (phosphodiesterase 3A)
- FPGT-TNNI3K (FPGT-TNNI3K readthrough)
- DRC8 (dynein regulatory complex subunit 8)
- RABGAP1L (RAB GTPase activating protein 1 like)
- HSCB (HscB mitochondrial iron-sulfur cluster cochaperone)
- ALG14 (ALG14 UDP-N-acetylglucosaminyltransferase subunit)
- OLFM3 (olfactomedin 3)
- KCND2 (potassium voltage-gated channel subfamily D member 2)
- ATAD2B (ATPase family AAA domain containing 2B)
- HLA-A (major histocompatibility complex, class I, A)
- DYNC1I1 (dynein cytoplasmic 1 intermediate chain 1)
- ANO3 (anoctamin 3)
- RGS13 (regulator of G protein signaling 13)
- TTTY16 (testis expressed transcript, Y-linked 16)
- TTTY22 (testis expressed transcript, Y-linked 22)
- RGS2 (regulator of G protein signaling 2)
- DAZ1 (deleted in azoospermia 1)
- TBX22 (T-box transcription factor 22)
- ABLIM1 (actin binding LIM protein 1)
- LOC100506085
- TTTY12 (testis expressed transcript, Y-linked 12)
- CRLF3 (cytokine receptor like factor 3)
- TRDN (triadin)
- ZNF28 (zinc finger protein 28)
- CLCN5 (Cl-/H+ antiporter 5)
- TTTY13 (testis expressed transcript, Y-linked 13)
- TSPY8 (testis specific protein Y-linked 8)
- TTTY20 (testis expressed transcript, Y-linked 20)
- TSPY1 (testis specific protein Y-linked 1)
- CNTF (ciliary neurotrophic factor)
- ZFP91 (ZFP91 zinc finger protein, atypical E3 ubiquitin ligase)
- ZFP91-CNTF (ZFP91-CNTF readthrough (NMD candidate))
- FCGR1CP (Fc gamma receptor Ic, pseudogene)
- FAM197Y5 (family with sequence similarity 197 Y-linked member 5)
- FAM197Y2 (family with sequence similarity 197 Y-linked member 2)
- OR10Q1 (olfactory receptor family 10 subfamily Q member 1)
- OR9Q2 (olfactory receptor family 9 subfamily Q member 2)
- OR10W1 (olfactory receptor family 10 subfamily W member 1)
- OR9I1 (olfactory receptor family 9 subfamily I member 1)
- OR6Q1 (olfactory receptor family 6 subfamily Q member 1)
- OR1S1 (olfactory receptor family 1 subfamily S member 1)
- OR1S2 (olfactory receptor family 1 subfamily S member 2)
- UCHL5 (ubiquitin C-terminal hydrolase L5)
- OR5B17 (olfactory receptor family 5 subfamily B member 17)
- OR5B12 (olfactory receptor family 5 subfamily B member 12)
- OR5B3 (olfactory receptor family 5 subfamily B member 3)
- OR5B2 (olfactory receptor family 5 subfamily B member 2)
- OR5B21 (olfactory receptor family 5 subfamily B member 21)
- LPXN (leupaxin)
- SH3GL1P1 (SH3 domain containing GRB2 like 1, endophilin A2 pseudogene 1)
- SUZ12 (SUZ12 polycomb repressive complex 2 subunit)
- LRRC37B (leucine rich repeat containing 37B)
- COL28A1 (collagen type XXVIII alpha 1 chain)
- TEFM (transcription elongation factor, mitochondrial)
- DPRXP4 (divergent-paired related homeobox pseudogene 4)
- ADAP2 (ArfGAP with dual PH domains 2)
- OR9Q1 (olfactory receptor family 9 subfamily Q member 1)
- CDH18 (cadherin 18)
- UTP6 (UTP6 small subunit processome component)
- COPRS (coordinator of PRMT5 and differentiation stimulator)
- ATAD5 (ATPase family AAA domain containing 5)
- MIR4733 (microRNA 4733)
- LOC388692
- RNF135 (ring finger protein 135)
- PHACTR4 (phosphatase and actin regulator 4)
- TP53TG3D (TP53 target 3D)
- KCNMA1 (potassium calcium-activated channel subfamily M alpha 1)
- TSPY3 (testis specific protein Y-linked 3)
- TSPY4 (testis specific protein Y-linked 4)
- GUSBP15 (GUSB pseudogene 15)
- ZNF185 (zinc finger protein 185 with LIM domain)
- SCFD2 (sec1 family domain containing 2)
- RCC1 (regulator of chromosome condensation 1)
- SNHG3 (small nucleolar RNA host gene 3)
- MIR365B (microRNA 365b)
- MIR4725 (microRNA 4725)
- MIR193A (microRNA 193a)
- OR2T34 (olfactory receptor family 2 subfamily T member 34)
- GALC (galactosylceramidase)
- FCGR3A (Fc gamma receptor IIIa)
- SUZ12P1 (SUZ12 pseudogene 1)
- SEC31B (SEC31 homolog B, COPII component)
- HSPA7 (heat shock protein family A (Hsp70) member 7 (pseudogene))
- FCGR2C (Fc gamma receptor IIc (gene/pseudogene))
- MIR4724 (microRNA 4724)
- SMA4
- GTF2H2B (general transcription factor IIH subunit 2B (pseudogene))
- SERF1A (small EDRK-rich factor 1A)
- SERF1B (small EDRK-rich factor 1B)
- SMN2 (survival of motor neuron 2, centromeric)
- SMN1 (survival of motor neuron 1, telomeric)
- FCGR3B (Fc gamma receptor IIIb)
- APBA1 (amyloid beta precursor protein binding family A member 1)
- B3GALT2 (beta-1,3-galactosyltransferase 2)
- FCGR2B (Fc gamma receptor IIb)
- H2BC18 (H2B clustered histone 18)
- RAB11FIP4 (RAB11 family interacting protein 4)
- NRXN3 (neurexin 3)
- EVI2A (ecotropic viral integration site 2A)
- EVI2B (ecotropic viral integration site 2B)
- OMG (oligodendrocyte myelin glycoprotein)
- ZNF654 (zinc finger protein 654)
- C3orf38 (chromosome 3 open reading frame 38)
- GGT3P (gamma-glutamyltransferase 3 pseudogene)
- SLC24A4 (solute carrier family 24 member 4)
- TTTY11 (testis expressed transcript, Y-linked 11)
- ANP32CP (acidic nuclear phosphoprotein 32 family member C, pseudogene)
- CGGBP1 (CGG triplet repeat binding protein 1)
- MAMDC2 (MAM domain containing 2)
- THBS2 (thrombospondin 2)
- NRXN1 (neurexin 1)
- GNG7 (G protein subunit gamma 7)
- WDR7 (WD repeat domain 7)
- S100A10 (S100 calcium binding protein A10)
- RPTN (repetin)
- TCHHL1 (trichohyalin like 1)
- S100A11 (S100 calcium binding protein A11)
- TACR1 (tachykinin receptor 1)
- LCE2D (late cornified envelope 2D)
- LCE3A (late cornified envelope 3A)
- THEM4 (thioesterase superfamily member 4)
- LOC100132111
- THEM5 (thioesterase superfamily member 5)
- C2CD4D (C2 calcium dependent domain containing 4D)
- PRKCI (protein kinase C iota)
- TCHH (trichohyalin)
- FLG (filaggrin)
- TSPY2 (testis specific protein Y-linked 2)
- LRRC34 (leucine rich repeat containing 34)
- SAMD7 (sterile alpha motif domain containing 7)
- LOC100128164
- SEC62 (SEC62 preprotein translocation factor)
- ACTRT3 (actin related protein T3)
- MYNN (myoneurin)
